neurodevelopmental disorder with spasticity, hypoplasia of the corpus callosum, and recurrent infections
Danio rerio, Alliance of Genome Resources disease annotations

An autosomal recessive intellectual developmental disorder that is characterized by global developmental delay apparent from infancy, failure to thrive with poor overall growth, delayed walking or inability to walk, and severe to profoundly impaired intellectual development with absent or poor speech, and that has material basis in homozygous mutation in the EIPR1 gene on chromosome 2p25.

Identifier: DOID:0081465
Parent terms: is a autosomal recessive intellectual developmental disorder
Evidence codes: IEA electronic annotation

Associated genes (1):
- eipr1 (EARP complex and GARP complex interacting protein 1): implicated via orthology, IEA based on EIPR1 (Hsa)
